GO term: galactosidase activity
Species: Caenorhabditis elegans
Database: Gene Ontology annotations
Description: Catalysis of the hydrolysis of galactosyl compounds, substances containing a group derived from a cyclic form of galactose or a galactose derivative.
Identifier: GO:0015925
Parent terms: is a hydrolase activity, hydrolyzing O-glycosyl compounds
Child terms with annotated genes: alpha-galactosidase activity (1); beta-galactosidase activity (2)
Aspect: molecular function
Evidence codes: IEA electronic annotation

Genes annotated directly (1):
- gana-1 (Alpha-galactosidase): enables, IEA

Further genes annotated to more specific terms (2):
- bgal-2 (Glycoside hydrolase 35 catalytic domain-containing protein)
- bgal-1 (Beta-galactosidase)
